Organism: Xenopus laevis
Source: Gene Ontology annotations
Aspect: biological process
Evidence codes: IDA direct assay

Genes annotated directly (1):
- vcp.S (valosin containing protein S homeolog): acts upstream of or within, IDA PMID:30842657; IDA PMID:30979826

Further genes annotated to more specific terms (2):
- cdk9.L (cyclin-dependent kinase 9 L homeolog)
- cdk9.S (cyclin-dependent kinase 9 S homeolog)

GO term: regulation of protein localization to chromatin
Any process that modulates the frequency, rate or extent of protein localization to chromatin.
Identifier: GO:1905634
Synonyms: regulation of protein localisation to chromatin
Parent terms: is a regulation of protein localization
Regulates: regulates protein localization to chromatin
Child terms with annotated genes: positive regulation of protein localization to chromatin (2)
